Organism: Mus musculus
Source: Alliance of Genome Resources disease annotations
Evidence codes: IEA electronic annotation

Associated genes (1):
- Dnajb13 (DnaJ heat shock protein family (Hsp40) member B13): implicated via orthology, IEA based on DNAJB13 (Hsa)

Disease: primary ciliary dyskinesia 34
A primary ciliary dyskinesia that is characterized by autosomal recessive inheritance with childhood onset of recurrent sinopulmonary infections and male infertility and has material basis in homozygous mutation in the DNAJB13 gene on chromosome 11q13.
Identifier: DOID:0110610
Synonyms: CILD34; CILIARY DYSKINESIA, PRIMARY, 34, WITHOUT SITUS INVERSUS
Parent terms: is a primary ciliary dyskinesia
